facioacoustic ganglion development
Mus musculus, Gene Ontology annotations

The process whose specific outcome is the progression of an acoustico-facial VII-VIII ganglion complex over time, from its formation to the mature structure.

Identifier: GO:1903375
Synonyms: acoustico-facial VII-VIII ganglion complex development; acousticofacial ganglion development; facio-acoustic ganglion complex VII-VIII development; facio-acoustic ganglion development; facio-acoustic VII-VIII ganglion complex development
Parent terms: is a cranial ganglion development
Aspect: biological process
Evidence codes: IEA electronic annotation; IMP mutant phenotype

Genes annotated directly (3):
- Nrp1 (neuropilin 1): involved in, IMP PMID:18356247; IEA
- Nrp2 (neuropilin 2): involved in, IMP PMID:18356247; IEA
- Sema3a (sema domain, immunoglobulin domain (Ig), short basic domain, secreted, (semaphorin) 3A): involved in, IMP PMID:18356247
